Organism: Saccharomyces cerevisiae S288C
Source: Saccharomyces Genome Database phenotype annotations

Genes whose perturbation gives this phenotype (1):
- VMR1 (putative ATP-binding cassette multidrug transporter VMR1): null, classical genetics PMID:20846144

Phenotype: resistance to chemicals: decreased (quinolin-8-ol)
Parent terms: is a resistance to chemicals: decreased
